Organism: Homo sapiens
Source: HGNC gene groups

Fatty acid binding protein family (16):
CRABP1, CRABP2, FABP1, FABP12, FABP2, FABP3, FABP4, FABP5, FABP6, FABP7, FABP9, PMP2, RBP1, RBP2, RBP5, RBP7

Lipocalins (19):
LCN15 PAEP LCN10 OBP2A ORM1 C8G OBP2B AMBP APOD LCN1 PTGDS LCN9 LCN2 LCN8 LCN12 APOM ORM2 RBP4 LCN6

Gene group: Calycin structural superfamily
Identifier: HGNC group 632
Child terms with annotated genes: Fatty acid binding protein family (FABP) (16); Lipocalins (LCN) (19)
